microRNA set: Colonic Neoplasms
Species: Mus musculus
Database: miEAA, miRWalk Diseases mature

microRNAs (2):
mmu-miR-21a-5p, mmu-miR-140-5p
